# TG(20:4(5Z,8Z,11Z,14Z)/22:5(4Z,7Z,10Z,13Z,16Z)/18:4(6Z,9Z,12Z,15Z))

Organism: Homo sapiens
Source: Harmonizome dataset HMDB Metabolites of Enzymes
Set type: metabolite
Association: protein-metabolite associations by manual literature curation
Measurement: association by literature curation

Genes (34):
APOA1, APOA4, APOA5, APOB, APOC3, APOE, CD36, CEL, CES1, CETP, CPT1A, CPT1B, CPT2, DGAT1, DGAT2, LIPA, LIPC, LIPE, LIPF, LIPG, LPL, MGLL, MOGAT1, MOGAT2, MOGAT3,
MTTP, P4HB, PLB1, PNLIP, PNLIPRP1, PNLIPRP2, PNPLA3, PNPLA4, SLC27A1

Link: http://www.hmdb.ca/metabolites/HMDB54259
